Organism: Homo sapiens
Source: Human Phenotype Ontology gene annotations

Genes with this phenotype in their diseases (9):
- DST (dystonin): congenital myopathy 29 (OMIM:621510, 1/1)
- FH (fumarate hydratase): fumaric aciduria (OMIM:606812, 1/2)
- PIEZO1 (piezo type mechanosensitive ion channel component 1 (Er blood group)): dehydrated hereditary stomatocytosis with or without pseudohyperkalemia and/or perinatal edema (OMIM:194380, very rare)
- PIGA (phosphatidylinositol glycan anchor biosynthesis class A): Paroxysmal nocturnal hemoglobinuria (ORPHA:447, frequent)
- PKHD1 (PKHD1 ciliary IPT domain containing fibrocystin/polyductin): Caroli disease (ORPHA:53035, occasional)
- SLCO1B1 (solute carrier organic anion transporter family member 1B1): Rotor syndrome (ORPHA:3111, occasional)
- SLCO1B3 (solute carrier organic anion transporter family member 1B3): Rotor syndrome (ORPHA:3111, occasional)
- TMEM63B (transmembrane protein 63B): developmental and epileptic encephalopathy 118 (OMIM:621250, 1/1)
- UBR1 (ubiquitin protein ligase E3 component n-recognin 1): Johanson-Blizzard syndrome (OMIM:243800, 1/1)

Phenotype: Conjunctival icterus
Conjunctival icterus is a condition where there is yellowing of the whites of the eyes. This is most commonly seen in patients who have liver disease.
Identifier: HP:0032106
Synonyms: Scleral icterus; Yellow conjunctiva; Yellow sclera; Yellowing of the whites of the eyes
Parent terms: is a Abnormal conjunctiva morphology
